Gene set: HMG20B
Species: Homo sapiens
Database: Enrichr library BioPlex 2017
Set type: proteins that physically interact with the named protein or belong to its complex
Resource: http://bioplex.hms.harvard.edu/

Genes (11):
- GSE1 (Gse1 coiled-coil protein)
- HDAC1 (histone deacetylase 1)
- HDAC2 (histone deacetylase 2)
- HMG20A (high mobility group 20A)
- KDM1A (lysine demethylase 1A)
- LLGL2 (LLGL scribble cell polarity complex component 2)
- PHF21A (PHD finger protein 21A)
- RCOR1 (REST corepressor 1)
- RCOR2 (REST corepressor 2)
- RCOR3 (REST corepressor 3)
- SNAI1 (snail family transcriptional repressor 1)
